Organism: Homo sapiens
Source: Enrichr
Each entry lists genes associated with a disease.

SQUAMOUS CELL NEOPLASM: LGALS7, KRT14, KRT1, KRT5, ACTB, ACTG1
CATECHOLAMINERGIC POLYMORPHIC VENTRICULAR TACHYCARDIA: CALM2, TECRL, RYR2, CALM1, CALM3, CASQ2
AUTOIMMUNE DISEASE OF GASTROINTESTINAL TRACT: IRF5, IL23R, PTPN2, IL10RB, ABCB1, HLA-DQA1, IL10RA, HLA-DQB1
GENERALIZED EPILEPSY WITH FEBRILE SEIZURES PLUS: GABRD, STX1B, GABRG2, SCN1B, SCN2A, SCN1A, SCN9A
CENTRONUCLEAR MYOPATHY: TTN, BIN1, CCDC78, RYR1, SPEG, MTM1, DNM2
SPINOCEREBELLAR ATAXIA WITH AXONAL NEUROPATHY 2: PNKP, SETX, XRCC1, APTX, PIK3R5
NEURODEGENERATION WITH BRAIN IRON ACCUMULATION: PANK2, FTL, WDR45, PLA2G6, C19orf12
VARIABLE AGE AT ONSET ELECTROCLINICAL SYNDROME: EPM2A, PRICKLE1, NHLRC1, SCARB2, CSTB
CORNEAL ENDOTHELIAL DYSTROPHY: TCF4, ZEB1, KANK4, SLC4A11, COL8A2, ATP1B1, LAMC1, AGBL1
AUTOIMMUNE DISEASE OF CENTRAL NERVOUS SYSTEM: HLA-DRB1, IL7R, TNFRSF1A, IL2RA, CYP27B1, MBP
COMBINED T CELL AND B CELL IMMUNODEFICIENCY: PNP, PGM3, PIK3R1, PIK3CD, MAGT1
SYNDROMIC X-LINKED INTELLECTUAL DISABILITY: AFF2, PRPS1, MECP2, PQBP1, SMS, ARX, SLC9A6, PHF8
ADOLESCENCE-ADULT ELECTROCLINICAL SYNDROME: EFHC1, GABRD, CACNB4, CLCN2, GABRA1
CHONDRODYSPLASIA PUNCTATA: PEX7, GNPAT, ARSL, PEX5, AGPS, EBP
INTEGUMENTARY SYSTEM BENIGN NEOPLASM: LGALS7, CTNNB1, KRT14, KRT1, KRT5, ACTB, ACTG1
AUTOIMMUNE DISEASE OF THE NERVOUS SYSTEM: HLA-DRB1, TNF, IL7R, TNFRSF1A, IL2RA, CYP27B1, MBP
MULTIPLE SCLEROSIS: HLA-DRB1, IL7R, TNFRSF1A, IL2RA, CYP27B1
CONGENITAL STRUCTURAL MYOPATHY: TTN, BIN1, CCDC78, RYR1, SPEG, MTM1, DNM2
HEREDITARY SPHEROCYTOSIS: ANK1, EPB42, SPTA1, SPTB, SLC4A1
INTRAHEPATIC CHOLESTASIS OF PREGNANCY: ABCB4, NR1H4, ABCC2, ATP8B1, ABCB11
AICARDI-GOUTIERES SYNDROME: RNASEH2C, RNASEH2B, ADAR, LSM11, SAMHD1, TREX1, RNASEH2A, IFIH1
MITOCHONDRIAL COMPLEX III DEFICIENCY: UQCRQ, UQCRB, CYC1, LYRM7, UQCRC2, BCS1L, UQCC2, TTC19
MULTIPLE ENDOCRINE NEOPLASIA TYPE 2A: LGALS7, KRT14, KRT1, KRT5, ACTB, ACTG1
ARTERIOSCLEROTIC CARDIOVASCULAR DISEASE: RSAD2, APOA1, LDLRAP1, CETP, APOB, ABCA1, APOBR, LPA
ACTH-INDEPENDENT MACRONODULAR ADRENAL HYPERPLASIA: PDE11A, MEN1, APC, GNAS, MC2R, FH, ARMC5
FAMILIAL GLUCOCORTICOID DEFICIENCY: TXNRD2, MCM4, NNT, MRAP, MC2R
PARAGANGLIOMA: SDHD, KIF1B, RET, SDHA, TMEM127, VHL, SDHB
PERIPHERAL NERVOUS SYSTEM NEOPLASM: PHOX2B, KIF1B, ALK, LMO1, ERBB2, BARD1, MYCN
PHAGOCYTE BACTERICIDAL DYSFUNCTION: NCF4, CYBA, CYBB, NCF1, NCF2, CYBC1
AUTONOMIC NERVOUS SYSTEM NEOPLASM: PHOX2B, KIF1B, ALK, LMO1, ERBB2, BARD1, MYCN
STICKLER SYNDROME: COL9A2, COL11A2, COL11A1, LOXL3, COL2A1, COL9A1, COL9A3
NEPHROSIS: PLCE1, LAMB2, NPHS1, NPHS2, WT1
STEATOTIC LIVER DISEASE: TRIB1, APOC3, GCKR, PNPLA3, MBOAT7, TM6SF2
ENDOCRINE ORGAN BENIGN NEOPLASM: SDHD, KIF1B, RET, SDHA, PRL, TMEM127, VHL, SDHB
EPISODIC ATAXIA: SCN2A, SLC1A3, CACNA1A, KCNA1, FGF14
IDIOPATHIC GENERALIZED EPILEPSY: GABRD, STX1B, GABRG2, SCN1B, SCN2A, SCN1A, SCN9A
LOEYS-DIETZ SYNDROME: TGFB2, TGFBR2, SMAD3, TGFB3, TGFBR1
HEAD AND NECK CANCER: FAT1, PIK3CA, TP53, CDKN2A, PTEN, NOTCH1, HRAS
GASTROINTESTINAL STROMAL TUMOR: SDHD, SDHA, SDHC, KIT, BRAF, PDGFRA, SDHB
ARTERIOSCLEROSIS: RSAD2, APOA1, LDLRAP1, CETP, APOB, ABCA1, APOBR, LPA

Collection: Jensen DISEASES Curated 2025
